Organism: Saccharomyces cerevisiae S288C
Source: Gene Ontology annotations
Aspect: molecular function
Evidence codes: IBA biological aspect of ancestor

Genes annotated directly (1):
- JEN1 (monocarboxylate/H+ symporter): enables, IBA

Further genes annotated to more specific terms (60):
- ADY2 (Ady2p)
- AGC1 (citrin)
- AGP1
- AQR1 (Aqr1p)
- ATG22 (Atg22p)
- AVT1 (Avt1p)
- AVT2 (Avt2p)
- AVT3 (Avt3p)
- AVT4 (Avt4p)
- AVT5
- AVT6 (aspartate/glutamate transporter)
- AVT7 (Avt7p)
- BAP2 (branched-chain amino acid permease BAP2)
- CAN1 (arginine permease CAN1)
- CTP1 (Ctp1p)
- DAL5 (allantoate permease)
- DIC1 (Dic1p)
- DIP5 (dicarboxylic amino acid permease)
- ERS1 (cystinosin-like protein ERS1)
- FAT1
- FEN2 (Fen2p)
- FSF1 (Fsf1p)
- GAP1 (amino acid permease GAP1)
- GNP1 (glutamine permease GNP1)
- HEM25 (Hem25p)
- HIP1 (histidine permease)
- MPC1 (pyruvate transporter MPC1)
- MPC2 (mitochondrial pyruvate carrier)
- MPC3 (mitochondrial pyruvate carrier)
- MRX20 (Mrx20p)
- MUP1 (Mup1p)
- MUP3 (Mup3p)
- OAC1 (Oac1p)
- ODC1 (mitochondrial 2-oxodicarboxylate carrier)
- ODC2 (mitochondrial 2-oxodicarboxylate carrier)
- ORT1 (Ort1p)
- PUT4 (proline permease PUT4)
- PXA1
- PXA2
- QDR2 (cation transporter)
- QDR3 (Qdr3p)
- RCH1 (Rch1p)
- RSB1 (phospholipid-translocating ATPase RSB1)
- RTC2
- SEO1 (putative permease SEO1)
- SFC1 (Sfc1p)
- SLY41 (Sly41p)
- TAT1
- TAT2
- TNA1 (Tna1p)
- UGA4 (Uga4p)
- VHT1 (Vht1p)
- YBT1 (bile acid-transporting ATPase YBT1)
- YCT1 (Yct1p)
- YHM2 (Yhm2p)
- YJL193W (uncharacterized protein)
- YMC1
- YMC2
- YPQ1
- YPQ2 (Ypq2p)

GO term: carboxylic acid transmembrane transporter activity
Enables the transfer of carboxylic acids from one side of a membrane to the other. Carboxylic acids are organic acids containing one or more carboxyl (COOH) groups or anions (COO-).
Identifier: GO:0046943
Parent terms: is a transmembrane transporter activity
Child terms with annotated genes: sulfur amino acid transmembrane transporter activity (4); beta-alanine transmembrane transporter activity (1); dicarboxylic acid transmembrane transporter activity (11); monocarboxylic acid transmembrane transporter activity (19); tricarboxylic acid transmembrane transporter activity (3); aromatic amino acid transmembrane transporter activity (13); L-amino acid transmembrane transporter activity (32); gamma-aminobutyric acid transmembrane transporter activity (1); glycine transmembrane transporter activity (3); secondary active monocarboxylate transmembrane transporter activity (1); branched-chain amino acid transmembrane transporter activity (3); ATPase-coupled carboxylic acid transmembrane transporter activity (1)
